# protein phosphatase 4 complex

Organism: Drosophila melanogaster
Source: Gene Ontology annotations
Aspect: cellular component
Evidence codes: IBA biological aspect of ancestor; IDA direct assay; IEA electronic annotation

A protein serine/threonine phosphatase complex formed by the catalytic subunit of protein phosphatase 4 plus one or more regulatory subunits.

Genes annotated directly (3):
- flfl (falafel): part of, IDA PMID:18487071; IBA; IEA
- Pp4-19C (Protein phosphatase 19C): part of, IDA PMID:18487071
- PPP4R2r (Protein phosphatase 4 regulatory subunit 2-related protein): part of, IDA PMID:18487071; IEA; IBA

Identifier: GO:0030289
Parent terms: is a protein serine/threonine phosphatase complex
